Organism: Rattus norvegicus
Source: Rat Genome Database, Mammalian Phenotype annotations

Genes whose perturbation gives this phenotype (8):
- Apoe (apolipoprotein E): PMID:29166645
- Ddx52 (DExD-box helicase 52): PMID:17218081
- Ednrb (endothelin receptor type B): PMID:16179487
- Glp1r (glucagon-like peptide 1 receptor): PMID:12093887
- Kcnmb1 (potassium calcium-activated channel subfamily M regulatory beta subunit 1): PMID:14551242
- Npr1 (natriuretic peptide receptor 1): PMID:7629399
- Ren (renin): PMID:8567976
- Tnf (tumor necrosis factor): PMID:9590569

Further genes annotated to more specific terms (53):
- Sod3 (superoxide dismutase 3)
- Plekha7 (pleckstrin homology domain containing A7)
- Resp18 (regulated endocrine-specific protein 18)
- Sox13 (SRY-box transcription factor 13)
- Kcnq1 (potassium voltage-gated channel subfamily Q member 1)
- Optc (opticin)
- Tph2 (tryptophan hydroxylase 2)
- Mybph (myosin binding protein H)
- Nppb (natriuretic peptide B)
- Ipo9 (importin 9)
- Ncf2 (neutrophil cytosolic factor 2)
- Brinp2 (BMP/retinoic acid inducible neural specific 2)
- Hsd11b2 (hydroxysteroid 11-beta dehydrogenase 2)
- C3 (complement C3)
- Psme2-ps1 (proteasome activator subunit 2, pseudogene 1)
- Egln1 (egl-9 family hypoxia-inducible factor 1)
- Astn1 (astrotactin 1)
- Chit1 (chitinase 1)
- Cd247 (Cd247 molecule)
- Cop1 (COP1, E3 ubiquitin ligase)
- Tnr (tenascin R)
- Tmem67 (transmembrane protein 67)
- Ptprv (protein tyrosine phosphatase, receptor type, V)
- Rarres2 (retinoic acid receptor responder 2)
- Nppa (natriuretic peptide A)
- Add1 (adducin 1)
- Gpr37l1 (G protein-coupled receptor 37-like 1)
- Rag1 (recombination activating 1)
- Ccl2 (C-C motif chemokine ligand 2)
- Mgat5 (alpha-1,6-mannosylglycoprotein 6-beta-N-acetylglucosaminyltransferase)
- Nckap5 (NCK-associated protein 5)
- Alms1 (ALMS1, centrosome and basal body associated protein)
- Pappa2 (pappalysin 2)
- Lgr6 (leucine-rich repeat-containing G protein-coupled receptor 6)
- Syt2 (synaptotagmin 2)
- Fmod (fibromodulin)
- Tuba1c-ps1 (tubulin, alpha 1C, pseudogene 1)
- Prelp (proline and arginine rich end leucine rich repeat protein)
- Lepr (leptin receptor)
- Adora2b (adenosine A2B receptor)
- Plod1 (procollagen-lysine, 2-oxoglutarate 5-dioxygenase 1)
- Plekha6 (pleckstrin homology domain containing A6)
- Rnpep (arginyl aminopeptidase)
- Tmem163 (transmembrane protein 163)
- Ednra (endothelin receptor type A)
- Nox4 (NADPH oxidase 4)
- Chi3l1 (chitinase 3 like 1)
- Btg2 (BTG anti-proliferation factor 2)
- Sh2b3 (SH2B adaptor protein 3)
- Etnk2 (ethanolamine kinase 2)
- Cyp11b1 (cytochrome P450, family 11, subfamily b, polypeptide 1)
- Mmp9 (matrix metallopeptidase 9)
- Kcnj1 (potassium inwardly-rectifying channel, subfamily J, member 1)

Phenotype: increased systemic arterial blood pressure
increased tension of the blood within the systemic arteries
Identifier: MP:0002842
Synonyms: high blood pressure
Parent terms: is a abnormal systemic arterial blood pressure
Child terms with annotated genes: hypertension (41); increased mean systemic arterial blood pressure (8); increased systemic arterial diastolic blood pressure (4); increased systemic arterial systolic blood pressure (12)
